Organism: Homo sapiens
Source: ChEA3 tissue library, prostate
Content: genes co-expressed with the factor in samples of this tissue

Co-expressed genes (300):
TAS2R19, RP11-349G13.3, TAS2R15P, RP11-5N19.3, HNRNPA1P5, SRMP2, RP11-673D15.8, HNRNPA1P45, PLET1, DDX18P1, RP11-578F21.1, PRH2, KRR1P1, CYCSP2, RP11-210N13.1, TSHR, TAS2R18P, RP11-69H7.4, SIX6, RP11-340C20.3, PTGDR, KNOP1P2, RP11-793H13.12, RP11-123C21.2, TAS2R13,
ASB9P1, TAS2R46, SCML2P2, CTD-2540L5.9, RP11-74D7.1, RP11-295D4.7, ARPC3P1, SLC68A2P, RP11-114M5.1, RP11-71C5.2, FAM204CP, RP11-562A8.1, RP11-211A18.2, RP11-1006G14.5, AP000925.2, TAS2R63P, RP11-266L9.6, RPL7AP2, RPL17P40, OR5BJ1P, RP11-123C21.3, ARF1P2, RNF113B, RP11-589M4.4, GAPDHP61,
RP11-263K4.1, SNRPGP18, TAS2R31, RP11-1042B17.2, ATP8A2P2, HMGB3P4, RPL13P4, HNRNPA1P50, MTND5P33, RP11-567O18.1, BTG1P1, RP11-1012A1.10, RP11-46I1.2, RP11-278C7.1, PRB4, RP11-680L20.1, RPS20P31, RP11-288K12.1, RBMS2P1, MARK3P1, LRRC74A, PZP, RP11-408I18.9, RP11-109M19.4, RP11-75L1.2,
RPL18P10, TAS2R50, RP11-295B17.6, UBE2CP1, RP11-956A19.1, RPL27P12, RP11-708L7.7, RP11-185O21.1, RP11-330L19.2, RPL32P26, PHB1P13, RP11-677N16.1, QRSL1P3, OR11H4, TSSK4, GPR18, CYCSP38, RP11-665C16.1, TAS2R20, OR52P2P, TPSG1, TRAJ26, RP11-433P17.1, RP11-611O2.6, RP11-602M11.4,
RP3-405J10.5, RP11-1042B17.4, DPRXP3, HMGB1P14, RP11-59H1.1, RP11-139F4.2, RPL21P5, GARIN6, NANOGP8, RP11-192M23.1, PTTG1P1, RP11-436M15.1, RP11-17E4.1, WBP1LP7, CTD-2017C7.3, MRPL57P8, GPR84, RP11-172C16.5, RPL23AP70, IGHVII-74-1, RPS26P52, CYCSP29, RP11-567M21.3, NDUFB8P1, AC002400.1,
RP11-511H9.3, RP11-2H8.4, RP11-1110J8.1, RASGRP1, GLIPR1L1, NANOGNB, HSPE1P18, RP1-196A12.1, RP11-820K3.4, POM121L13P, RPSAP51, OR7E2P, NANOGNBP2, MZT1P1, ADAM20, RP4-816N1.8, INSYN2A, CTAGE3P, MAB21L1, DDI1, PPIAP6, FAM186A, RP11-144O23.8, DNM1P34, AC124312.1,
TRAJ22, FAM186B, RP11-801G16.2, RPL7P36, RP11-155N3.4, RP11-19J5.1, RP11-129B9.2, RP13-672B3.5, RP11-56B16.1, RP11-59H7.1, NDUFB11P1, C12orf71, TVP23CP2, GPR135, RP11-86K22.1, TRAJ3, KDM4E, EIF5A2P1, RP11-677M14.6, OR10AD1, KCNRG, HMGN1P24, RP11-290D2.5, UBL5P4, GOLGA8VP,
RPS3AP42, CACNA2D4, RP11-393I23.3, RP11-697N18.2, RBM17P4, RP11-64K10.1, NMTRQ-TTG12-1, SNRPGP14, CLCP2, PATL2, RP11-119F7.6, CCNYL2, RPL34P21, GLYATL1P4, TPRKBP2, EGLN3P1, RP11-142C4.5, TRAJ48, AC110602.1, SHLD2P2, RP11-388E23.3, NRBF2P5, PPP1R26P1, CLEC12A, RPL21P109,
CTD-2313J17.3, RP11-120K18.3, RP11-995C19.2, MMP21, NMNAT1P1, RP11-788M5.3, RP11-428I12.1, SCGB1C1, RP11-545M17.2, KRT19P2, FFAR1, RP11-666O2.1, RP11-843B15.3, HNRNPA1P29, RP11-325L12.3, RP11-351N4.4, GOLGA8K, SNRPGP20, AL590235.1, RPL30P11, RP11-484D2.3, CTF2P, RPL21P136, ZMYND19P1, TRAJ29,
GAMTP2, CCDC70, RP11-173A8.2, SNX29P1, MFAP1P1, PCNPP1, RP11-274J7.3, TAFA2, MTND1P36, RP11-452D12.1, CCNB2P1, TRAV19, POLR3DP1, RP11-359M6.2, RP11-375N9.2, RP11-697E2.9, RP11-438N5.2, RP6-127F18.2, RP11-474L23.3, NDUFA3P2, RP1-261D10.1, OR52P1, ATP5PBP5, KLHDC1, SLC35E1P1,
TRAJ52, RP11-95J11.1, RP3-419C19.3, RP11-522B15.6, PRB2, CCDC7, RP11-603K19.1, RP11-798G7.4, CCDC81, RP3-419C19.2, RP11-740D6.3, RLIMP1, PGPEP1L, CIMAP1A, RP11-747E23.1, OR6L2P, RP11-1017G21.3, RPS20P33, RP11-493G17.4, RP11-925D8.1, CLEC1B, NRIP2, OR51A2, ZNF75BP, RP11-386M24.1,
RP11-708L7.9, TECTA, RP11-467D10.2, TYRO3P, NPAS3, BOLA3P1, ANKRD26P4, RP11-224O19.4, RP11-175G14.2, MTND2P26, RP11-253I19.4, RPS26P56, RP11-145A3.4, TRAJ25, RP11-334E6.4, AC013286.1, PHB1P9, FNTAP2, OR8S21P, NANOGP4, HHIPL1, ADAMTS7P3, RP11-631M21.7, RP11-1029F8.1, RP11-212D19.5

Transcription factor: PROX2 (prospero homeobox 2)
